Smith-Magenis syndrome
Homo sapiens, Enrichr library Rare Diseases AutoRIF Gene Lists

Set type: genes associated with a disease
Resource: https://amp.pharm.mssm.edu/geneshot/

Genes (193):
ACADVL ADRB1 AHR AICDA AKAP10 ARX ASGR1 ASIC2 ATG101 ATM ATPAF2 ATRX BARHL1 BAX BBS10 BCL2 BCR BDNF BMAL1 BSN C2 C9orf72 CA10 CACNA1G CASK
CD4 CD5 CD52 CENPA CEP170 CHAD CHAT CHIA CHRNA7 CIT COL1A1 COL3A1 COPS3 COX10 CRY1 CRY2 CSN3 CSNK1E DEAF1 DGCR8 DHRS3 DNM1L DNMT3L DOC2B DRG2
DVL2 EHMT1 EN1 EN2 EPC2 ERBB2 ERCC4 FAT1 FGF8 FIS1 FKBP10 FLCN FLII FMR1 FOXA1 FOXA2 FRY GABARAP GAL GALC GGA1 GJA5 GLDC GRIN2B HDAC4
HMG20A HOXC8 IDS INS IQSEC2 ITGA4 JAKMIP1 KANSL1 KAT8 KCNJ12 KDM1A KDM5C KMT2D LBH LBX1 LDB3 LGI3 LHX1 LLGL1 LMX1A LMX1B LZTR1 MAF MAP2K2 MAPK11
MBD5 MDM2 MECP2 MEF2C MFAP4 MFF MIEF1 MIEF2 MSC MTOR MYC MYCN MYO15A NCOR1 NDN NNT NOG NOTCH1 NPS NR1D2 NR5A1 NR6A1 NSD1 NSD2 NSF
NT5C NT5M OPA1 OTOF PAFAH1B1 PAH PCK1 PCK2 PDF PEMT PER1 PER2 PER3 PHF21A PIP PITX3 PMP22 POGZ POLE POMC PPP1R13L PSAP RAB39B RAI1 RARA
RASD1 RB1 RCOR1 RIGI RPH3AL SCT SF1 SHANK3 SIM1 SKI SLC26A4 SMCR8 SMS SREBF1 SRL STS SYCP3 TBC1D22A TBX1 TBX2 TBX4 TCF20 TCF4 TEF TG
TLR9 TNF TNFRSF13B TOM1L2 TP53 TRIO TST UBB UBE3A ULK1 WDR41 WNT1 WNT4 WNT7A WWOX YWHAE ZAP70 ZEB2
